Transcription factor: ZNF679 (zinc finger protein 679)
Species: Homo sapiens
Database: ChEA3 tissue library, upper GI
Content: genes co-expressed with the factor in samples of this tissue

Co-expressed genes (300):
RP11-60C6.6, RP11-453D16.1, RP11-75N20.2, RANP9, GLYATL3, SCGB1D5P, OR7E158P, RP11-247I13.6, TRIM39-RPP21, CDY10P, RP11-157E21.3, ERVV-2, RP11-352B15.5, VN1R67P, ZNF619P1, RP11-30P21.2, ATP6V0E1P4, MEAF6P1, GEMIN2P2, RP11-629O4.1, RBMY2EP, C9orf57, RFC5P1, RP11-760D2.4, AC009263.2,
TEX36, SLC35G4, RP11-180P8.5, AC097463.2, MTCO1P5, AC006130.4, AC113618.2, AC074375.1, IGKV1D-27, HSFY3P, OR5B12, PSMA2P2, ODF1, OR7E26P, RPL12P7, PTCHD3, RP11-231E6.3, RP11-401F2.2, AC009237.10, PRADC1P1, TCEA1P1, TRAV12-3, DUXAP6, CTD-2233C11.3, CIAPIN1P,
RPS6P23, LHFPL7, YWHAEP1, PPP1R12BP2, DUXAP1, RP11-529A4.12, FIGLA, PGBD4P2, OR10V1, BTF3L4P3, TRAV21, GHRH, TEX46, OR1F2P, USP9YP18, RP11-23B7.4, DUSP5P2, OR2AT1P, NLRP13, AC138028.1, RP11-107E21.1, RP11-1081M5.3, AC087350.1, BCAS2P1, RP11-162I7.2,
RP11-342M1.7, SLC25A1P3, RP11-363E6.1, MAP1LC3P, UBE2V1P5, RBMY2OP, RP5-1049N15.2, AC068042.1, RP11-178D12.2, KRT18P64, RP11-536C10.15, RP13-492C18.1, RP11-107G24.3, AL590762.11, RCC2P1, MTCO1P7, CTD-3020H12.3, ATP5MFP6, OR2B3, CLUHP10, RP11-467L13.4, RP11-348A7.1, PANX3, RP11-289E15.1, RP11-106D4.3,
RP1-69B13.2, KB-1517D11.2, OR5AZ1P, RP11-788M5.3, UBE2V1P12, DMAC1P1, RP11-640N20.9, CTD-2062A1.2, MS4A18, RBMY2WP, EIF1AXP2, RP11-193H5.7, PRAMEF36P, DEFB130A, RP11-1236K1.1, OFD1P18Y, RP11-511I11.1, RP11-467N20.6, OR4A15, RP11-17E15.1, RP11-776A13.2, RP11-326L9.2, RP11-168J5.2, RP11-249L21.2, OR51A4,
RP5-1116H23.1, RPS10P18, IFNWP18, RP11-227G15.6, RFPL3, RSL24D1P5, CTC-447K7.1, RP5-859I17.3, OR10AK1P, RPSAP20, AC098592.6, HSPD1P3, RP11-310E22.6, ARL2BPP1, HMGN2P39, GPX5, ALG3P1, CTB-1144G6.5, IFNB1, EIF1P1, RP11-320N7.1, RP11-375A20.1, SMIM12P1, SALL4P1, RP4-800O15.3,
RP11-289A15.1, RP11-428P16.3, MC5R, RP11-107P7.6, GAGE12B, OR8H2, HSPD1P14, RP11-368M16.10, RP5-964H19.2, SOD1P2, COX7A2P1, RP11-98H4.4, RP11-16O13.1, AK4P6, AC073264.6, MTND4P28, RPL32P28, TRIM64, RPSAP38, GJD2, MRPL40P1, SERPINA13P, KRTAP21-1, SUCLA2P2, RP11-97I14.1,
HSPE1P16, RP1-229K20.9, DYNLL1P7, BPIFB6, AC074290.1, PRSS33, MED15P1, AC103563.3, RP11-359P18.1, RP11-555K2.1, C2orf69P1, KRTAP20-2, RP11-356M17.1, HEPN1, CSTP1, RP11-520H14.1, CTD-2272G21.3, OCM2, RP11-163O19.1, RP1-137F1.3, DYTN, MTCO1P46, CTD-2530H12.5, RP3-481F12.1, CH17-38B12.4,
NOS2P2, RARRES2P6, AP000705.6, IGHVIII-38-1, GU182352.1, RP11-456A14.1, CHIAP3, TNP1, RPL19P11, RP1-142F18.2, KRTAP19-1, IGHV7-40, TRIM51EP, MRPS21P3, RP11-219G17.6, BCRP9, KRTAP20-4, HMGB1P15, RP11-373A6.1, RP11-404K5.1, PES1P1, AC009477.7, RP11-126F18.2, HOMER2P1, RP11-384D10.1,
KPLCE, RP11-478H16.1, AC005102.1, FDPSP6, MUPP, SNX18P27, TREML3P, UTS2R, RP11-480G7.2, RPS3AP3, RP11-666A20.3, RP11-738O11.13, RP3-340H11.2, RIOK3P1, FOXO1B, DUXAP4, RP11-349G13.2, RP11-114H7.2, MTND2P29, RP1-152L7.9, PROZ, OR2H5P, RP11-25D10.2, CTB-14A14.1, CYCSP41,
RP11-366M4.8, CTC-281M20.3, FAM149B1P1, CRYAA, AC090954.5, ANKRD36P1, VCX3B, RP11-415D17.1, PROKR2, KRT18P39, RP11-646J21.7, RP11-361A23.2, DUX4L16, PCNAP1, FGF3, RP11-332E4.1, FABP5P12, RP13-150K15.1, RPS27P26, AC034198.7, GNPATP, RP11-689J19.1, RP11-754I20.1, HMGN1P26, RP11-1E11.2,
BPIFB4, RP11-156F23.2, RPL23AP39, RNASEH1P2, MTND2P17, KRTAP6-3, WI2-2118C23.2, RP11-335E8.1, KRTAP19-4, MTCYBP24, TRIM53CP, MTCYBP13, TXNP1, MTND2P21, OR2B7P, RP11-51L5.3, MTATP8P1, RP11-30H9.1, CYP2A13, RP11-553D4.2, GS1-124K5.9, RP11-831F12.4, FOXR2, GTF2IP6, CCNYL3
